Organism: Homo sapiens
Source: CellMarker 2.0
Tissue: Fetal kidney
Condition: normal

Marker genes (4):
- MITF (melanocyte inducing transcription factor): experiment (PMID 30789893)
- IRX1 (iroquois homeobox 1): experiment (PMID 30789893)
- TSPAN15 (tetraspanin 15): experiment (PMID 30789893)
- CD24 (CD24 molecule): experiment (PMID 30789893)

Cell type: Medial and distal segment cell, Fetal kidney
Papers: Single-cell transcriptomics reveals gene expression dynamics of human fetal kidney development. PLoS biology 2019 (PMID 30789893)
